# MAP4K5 (mitogen-activated protein kinase kinase kinase kinase 5)

Organism: Homo sapiens
Source: KEA3, STRING library
Content: functional partners from STRING

Associated proteins (320):
A1BG-AS1, ABL1, ADAT2, ADCY1, ADCY2, ADCY3, ADCY4, ADCY5, ADCY6, ADCY7, AFDN, AGPAT3, AGPAT4, AHSG, AKT1, AKT2, AKT3, APOBEC1, ARAF, ATL1, ATL2, ATL3, ATP5F1C, ATP5F1D, BABAM2,
BCL2L1, BCR, BLNK, BOD1L1, BOK, BPIFA3, BRAF, C3orf18, CCDC3, CCK, CDC42, CDC7, CDH1, CDKL1, CDKL2, CDRT15, CHMP4C, CMTM4, CMTM8, COPZ1, CORO1C, COX18, COX7C, CRK, CRKL,
CSNK1G3, CTRC, DACT2, DCLK3, DHX57, DMAC2L, DNAJC6, DNM3, DUSP10, DVL1, EAPP, EGFR, EGLN1, EGLN2, EHBP1, EHF, EIF4EBP2, ELF1, ELF2, ELF3, ELF4, ELF5, EML1, EML2, EMP3,
EPB41L3, EPS8, EPS8L1, EPS8L2, EPS8L3, ERBB2, ERBB3, ERBB4, ETS1, ETV6, ETV7, EXOC5, FAM187A, FAT2, FGD3, FLRT2, FRMD1, FRMD6, FST, FYN, GAK, GAPDH, GGT6, GGT7, GNG4,
GPR101, GPR135, GPR3, GPR33, GPR6, GPS1, GRAP, GRAP2, GRAPL, GRB2, GTF2H1, HBM, HCFC1R1, HCK, HIP1, HMGN4, HSD17B8, IL18R1, IL4, INS, IPMK, JUN, KCNF1, KCNG1, KHSRP,
KIAA1217, KIAA1328, KIDINS220, KTN1, L2HGDH, LANCL1, LAT, LATS1, LCP2, LCT, LCTL, LGALS4, LOC102724560, LPIN2, LRCH4, LRRC1, LSR, MAP1S, MAP2K1, MAP2K4, MAP3K1, MAP3K11, MAP3K13, MAP3K15, MAP3K19,
MAP3K2, MAP3K4, MAP3K5, MAP3K6, MAP3K7, MAP3K9, MAP4K3, MAP4K4, MAPK1, MAPK10, MAPK11, MAPK12, MAPK14, MAPK3, MAPK8, MAPK9, MAST1, MEA1, MEGF8, MINK1, MITF, MOB1A, MOB1B, MON2, MOS,
MRPL53, MS4A1, MST1, MTCH1, MTFR1, MTOR, NCK1, NEK4, NEMF, NHS, NIN, NKAPL, NKTR, NOS3, NR1I2, NR1I3, NR3C1, NRBP1, NUDT5, NUDT9, OSBPL10, OSBPL2, PAM16, PHF10, PHLDB1,
PI4KB, PIK3C3, PIK3CA, PIK3CB, PIK3CD, PIK3CG, PLA2G15, PMVK, PNMA8B, PNPT1, POLR2D, POU1F1, PPIC, PPIG, PPM1A, PPM1B, PPP2R5E, PPP3R2, PPP4R3A, PPP4R3B, PRKAB1, PRKAG1, PTEN, PTPN11, PXN,
RAB6B, RABGGTB, RAF1, RALGAPA1, RBM25, REM2, RGS3, RHEB, RMND1, RNF144B, RPS6KB1, RPS6KB2, RPTOR, RRAGA, RRAGB, RRAGC, RRAGD, RSU1, RTN3, RYK, SAV1, SCAF8, SCRIB, SDR39U1, SGK1,
SGK2, SGK3, SIPA1, SIPA1L1, SIPA1L2, SLC52A3, SLC7A1, SLC7A2, SLC7A3, SLC7A4, SLK, SMG1, SMOC2, SNX22, SOS2, SPMIP9, SPRED2, SPRN, SRMS, SRPK1, STK24, STK3, STK32B, STK32C, STK38L,
STT3B, STXBP5L, SUSD1, TANK, TAOK1, TAOK2, TAOK3, TEAD1, TES, TESK1, THBS1, THBS2, TIMMDC1, TMEFF1, TMEM14C, TMEM214, TNF, TNFRSF1A, TNIK, TNIP2, TNK2, TNS2, TPGS2, TPRG1L, TRADD,
TRAF2, TRHR, TRIM7, TSC2, TSR2, TTC9, TTK, VGLL1, VGLL4, WASHC4, WDR24, WDR27, WDTC1, YAP1, ZBTB2, ZBTB25, ZNF106, ZNF823, ZNF860, ZXDA
